Gene set: HP_ABNORMALITY_OF_FACIAL_MUSCULATURE
Species: Homo sapiens
Database: MSigDB 2026.2.Hs, Human Phenotype Ontology
Description: Abnormality of facial musculature. An anomaly of a muscle that is innervated by the facial nerve (the seventh cranial nerve). [https://orcid.org/0000-0002-0736-9199]
Exact source: HP:0000301

Members (361):
ABCA1, ABCD1, ABCD3, ACADS, ACTA1, ACTN2, ADA2, ADCY5, ADCY6, ADGRG1, ADNP, ADSS1, AGRN, AKT1, ALDH3A2, ALG14, ALG2, ALS2, AMER1, AMPD2, ANKH, ANO5, ANTXR1, ANXA11, AP4B1,
AP4E1, AP4M1, AP4S1, ASAH1, ASXL1, ATCAY, ATP13A2, ATP1A2, ATP1A3, ATP6AP2, ATXN1, BAG3, BAP1, BCL11A, BICRA, BIN1, BMS1, BORCS8, BTNL2, CACNA1A, CACNA1S, CADM3, CAMK2G, CAPN3, CC2D1A,
CFL2, CHAMP1, CHCHD10, CHD7, CHKB, CHRNA1, CHRNB1, CHRND, CHRNE, CHRNG, CLCF1, CLCN7, CLTC, CNBP, CNTNAP1, COL12A1, COL13A1, COL4A1, COL6A1, COL6A2, COLQ, COX10, COX15, COX18, COX6A2,
COX6B1, CRLF1, CRPPA, CRYAB, CTNNB1, DBH, DCTN1, DDHD2, DES, DLL4, DMPK, DNAJB6, DNAJC13, DNAJC6, DNM1L, DNM2, DNMT3B, DOK7, DPAGT1, DSE, DUX4, DUX4L1, DYNC1H1, EBF3, EIF4G1,
ELFN1, EYA1, FASTKD2, FBXO22, FBXO7, FKRP, FKTN, FLNC, FRG1, FTL, GAA, GAN, GBA1, GDAP1, GFPT1, GIGYF2, GIPC1, GJA1, GJC2, GLE1, GMPPB, GNE, GPC3, GRIA3, GSN,
HACD1, HERC1, HK1, HLA-DRB1, HMGCS1, HOXB1, IRF2BPL, IRF6, ITGA7, ITGB4, ITPR1, ITPR3, JAG2, JAM2, JPH1, KBTBD13, KCNK3, KCNK4, KCNK9, KDM4B, KDM5C, KIF1B, KLHL40, KLHL41, KMT2D,
KY, LAMA2, LAMB2, LARGE1, LGI3, LMOD3, LPIN1, LRIF1, LRP12, LRP4, LRP5, LRRK2, MAN2B1, MAP3K20, MB, MDGA2, MECP2, MEGF10, MGME1, MPZ, MSTO1, MSX1, MT-CO1, MT-CO3, MT-TE,
MT-TL2, MT-TN, MT-TS1, MTM1, MTMR14, MTMR2, MTRFR, MUSK, MYH7, MYL1, MYL2, MYMK, MYMX, MYOT, MYPN, NARS2, NDC1, NEB, NECTIN1, NEFL, NF2, NFU1, NGLY1, NOD2, NOTCH2NLC,
NOTCH3, NUTM2B-AS1, OBSCN, OPA1, OSTM1, PABPN1, PAX7, PCGF2, PDGFB, PEX1, PEX10, PEX11B, PEX12, PEX13, PEX14, PEX16, PEX19, PEX2, PEX26, PEX3, PEX5, PEX6, PI4KA, PIK3CA, PLA2G6,
PLAA, PLEC, PLXND1, PNPT1, PODXL, POGZ, POLG, POLG2, POMT1, POMT2, POU3F3, PPFIA3, PPIB, PPP2R1A, PPP2R2B, PPP2R5D, PRDX3, PRKCG, PRRT2, PTDSS1, PTRH2, PUF60, PURA, RAB11B, REL,
REV3L, RHOBTB2, RILPL1, RNASEH1, RNU2-2, RNU4-2, RRM1, RRM2B, RYR1, RYR3, SALL4, SATB2, SBF2, SCN1A, SCN2A, SCN4A, SCO1, SCO2, SELENON, SEMA3E, SET, SF3B2, SGCD, SH3TC2, SHMT2,
SIX1, SIX5, SLC12A6, SLC18A2, SLC18A3, SLC19A3, SLC1A3, SLC25A21, SLC25A4, SLC25A42, SLC2A1, SLC30A10, SLC30A9, SLC39A14, SLC52A2, SLC52A3, SLC5A7, SLC6A3, SMARCB1, SMARCE1, SMCHD1, SMO, SNCA, SNUPN, SNX10,
SOST, SPEG, SPR, SPTBN2, SPTBN4, SQSTM1, SRPX2, SRRM2, STAC3, STAG2, STRADA, SUCLA2, SUFU, SUPT16H, SURF1, SYNE1, SYNJ1, SYT2, TACO1, TCIRG1, TECPR2, TERT, TET3, TFAP2A, TGFB1,
TK2, TNFSF11, TNNC2, TNNT1, TOP3A, TOR1A, TP63, TPM2, TPM3, TRAF7, TREX1, TRIM32, TRPV4, TTN, TUBB3, TUBB6, TWNK, TXNL4A, UBA1, UBA2, UBE2T, UNC80, VCP, VPS13B, VPS35,
WARS2, XPO1, XRCC2, XYLT2, YARS1, YME1L1, YY1, ZBTB11, ZC4H2, ZMIZ1, ZSCAN10
